# Galactose metabolism

Organism: Homo sapiens
Source: EHMN, ConsensusPathDB

Genes (44):
LCT, SLC2A14, AKR1B1, SLC2A1, SLC2A10, SLC5A12, SLC2A3, SLC2A9, B4GALT1, SLC35D2, GLB1L, MGAM, SLC5A1, SLC2A8, SLC2A12, SLC5A2, B4GALT2, COPE, COPB1, SLC35A2, SLC2A4, B4GALT3, GLA, SLC5A10, SLC2A2,
SLC35B4, SLC2A7, GAA, COPG1, GLB1, GANAB, PFKM, SLC2A11, ARCN1, SLC5A9, COPA, COPG2, SLC2A6, COPB2, LALBA, PFKL, PFKP, SLC35A3, B4GALT4
